TAL2 (TAL bHLH transcription factor 2)
Homo sapiens, ChEA3, GTEx co-expression library

Content: the 300 genes whose expression follows the factor's most closely across GTEx samples

Co-expressed genes (300):
MYOZ3, LINC01634, FGF6, ATP1B4, CLCN1, MYADML2, GADL1, KLHL33, LINP1, XPO4, FBP2, YIPF7, DUSP29, MIR1-1HG, MYOT, KBTBD13, CACNA1S, LRRC20, CASQ1, APOBEC2, C10orf71, MSS51, CIROZ, VGLL2, PRSS56,
CUTC, LINC02308, AMPD1, ASB14, LRRC39, PPP1R3A, MIR133A1HG, AGL, KBTBD12, TNNI1, PPP2R3A, MAMSTR, SMTNL1, PKIA, LINC01854, SEMA6C, MYL1, VHRT, KCNA7, KLHL34, CA3, TMEM38A, ACTA1, ASB10, ASB15,
LINC02541, CAV3, CAPN3, FSD2, CAVIN4, LINC01091, NT5C1A, MYLK2, ANKRD39, ANKRD23, AAMDC, RPL3L, SRPK3, TMOD4, ACTN3, CACNG6, CCDC28B, SMCO1, MYOZ1, LMO1, MYL11, LINC01372, SOX9-AS1, LMOD3, SYPL2,
ART1, DUSP28, PRKCQ, RTN2, PHKG1, HYAL4, LINC01489, MTLN, TGFB2-AS1, PCBD2, SLN, DUSP13B, FEM1A, GYS1, DUSP26, ADSS1, CHRNA10, FKBP3, PYGM, MYL6B, TNNI2, TXLNB, ASB16, TRIM72, PTGES3L,
APOL5, VDAC3, LRRC38, PRPH2, LRRC30, TNNT1, SH3BGR, IDI2, FITM1, SLC36A2, ASB18, CCDC43, TMEM143, ENO3, CDNF, PRECSIT, UBE2D4, ATP2A1, TRIM7, TPM3, TNNT3, RNF123, PROB1, JSRP1, ADSL,
SIX1, RPP14, RAPSN, PLCD4, LRRC14B, ANO5, SLCO5A1, GAMT, NIPSNAP3B, PRKAG3, MYPN, ANK1, ASB11, LBX1, MACROD1, CACNG1, NIPSNAP2, FNDC5, SHISA4, ASB12, CACNA2D1, MYBPC2, SLC25A12, CUL5, GBX1,
TRDN, LSMEM1, C15orf61, JPH1, ENDOG, CKM, SUCLA2, CTDNEP1, RBM24, ZNF556, PHKB, TNNC2, MEF2C, VWA8, STAC3, GRSF1, MAFA, PHTF2, PEBP4, MIEF2, RGS9BP, RPUSD4, COQ5, TCEA3, PERM1,
LINC01591, CEP85, DCAF6, PGPEP1L, FYCO1, CLIC5, MYH7, PGM1, PACSIN3, PITX3, COQ7, POPDC3, NOS1, SCN4A, NPHP1, RNFT1-DT, GUF1, MAPK12, HJV, DTWD2, MRPL23-AS1, BTBD1, L2HGDH, FBXO40, SAMM50,
TOB1-AS1, MYBPC1, CHCHD3, MB, SMYD1, DHRS7C, FXR1, FAM184B, E2F8, CALML6, RERG-AS1, SPAG7, NXPE3, UQCC6, NDUFS4, SLC25A34, FHL3, PHYH, NDUFS7, GTPBP8, DNASE1L1, RHOBTB1, CAP2, COQ10A, FTCDNL1,
ASB5, WWP1, MNAT1, MYH2, ZNF41, TMEM11, LINC02119, RPP25L, ZNF784, USP13, PDCD2L, PDHX, DOK5, PLPP7, NDUFA7, ENAM, RWDD2B, NEU3, ABRA, ACADM, LINC02107, EIF2B3, CFL2, HIF1AN, PAX7,
ITGB6, CYB5R1, TRPT1, ZYG11B, RTN4IP1, NEDD1, RASA4B, TRIM54, METTL21EP, TMEM52, ASB8, RXRG, NMNAT1, COPS4, ITIH6, MYF5, AK1, TMEM38B, AIMP2, LIAS, LRRC2, PLA2G4C, STBD1, MRPS28, ALKBH5,
HSPB6, VDAC1, PPP3CB, PFKFB1, DGCR6, COX6A2, ZCWPW2, SMPX, CAND2, CACNB1, KPNA3, NRAP, MRPL1, UBE2G1, LYRM7, COQ6, ST3GAL3, MN1, GOT2, ACTN2, LSMEM2, COQ3, COQ2, XIRP2, MECR
